microRNA set: monocyte aggregation (GO:0070487)
Species: Rattus norvegicus
Database: miEAA, GO Annotations indirect mature

microRNAs (2):
- rno-miR-203a-3p
- rno-miR-30b-5p
